Organism: Xenopus tropicalis
Source: Alliance of Genome Resources disease annotations
Evidence codes: IEA electronic annotation

Associated genes (1):
- kcna2 (potassium channel, voltage gated shaker related subfamily A, member 2): implicated via orthology, IEA based on KCNA2 (Hsa)

Disease: developmental and epileptic encephalopathy 32
A developmental and epileptic encephalopathy characterized by seizure onset between 5 and 17 months of age resulting in residual neurologic deficits; in some patients seizures may remit or respond to drug treatment, and that has material basis in heterozygous mutation in the KCNA2 gene on chromosome 1p13.
Identifier: DOID:0080416
Synonyms: DEE32; early infantile epileptic encephalopathy 32; EIEE32; KCNA2-related condition; KCNA2-related disorder
Parent terms: is a early infantile epileptic encephalopathy; is a autosomal dominant disease; is a developmental and epileptic encephalopathy
